# L-isoleucine biosynthetic process

Organism: Candida parapsilosis CDC317
Source: Gene Ontology annotations
Aspect: biological process
Evidence codes: IEA electronic annotation

The chemical reactions and pathways resulting in the formation of L-isoleucine.

Genes annotated directly (3):
- ILV3 (dihydroxy-acid dehydratase): acts upstream of or within, IEA
- BAT21 (branched-chain-amino-acid transaminase): acts upstream of or within, IEA
- ILV2 (acetolactate synthase catalytic subunit): acts upstream of or within, IEA

Identifier: GO:1901705
Synonyms: L-isoleucine anabolism; L-isoleucine biosynthesis; L-isoleucine formation; L-isoleucine synthesis
Parent terms: is a aspartate family amino acid biosynthetic process; is a branched-chain amino acid biosynthetic process
